Organism: Caenorhabditis elegans
Source: Gene Ontology annotations
Aspect: cellular component
Further genes annotated only to more specific terms: 751
Evidence codes: IEA electronic annotation

Genes annotated directly (2):
- dyf-6 (Intraflagellar transport protein 46 homolog): located in, IEA
- nab-1 (Neurabin-1): located in, IEA

GO term: plasma membrane bounded cell projection
A prolongation or process extending from a cell and that is bounded by plasma membrane, e.g. a cilium, lamellipodium, or axon.
Identifier: GO:0120025
Parent terms: is a cell projection
Child terms with annotated genes: ruffle (4); cilium (327); lamellipodium (6); pseudopodium (66); cell projection membrane (172); muscle cell projection (2); neuron projection (390); actin-based cell projection (16)
